Organism: Homo sapiens
Source: Harmonizome dataset CCLE Cell Line Gene Expression Profiles
Set type: cell line
Association: gene-cell line associations by differential expression of gene across cell lines
Measurement: gene expression by microarray

High expression (555):
ARB2A, TEK, INGX, OTOGL, AGBL2, PCDH11X, SOSTDC1, ZNF391, ZMYM3, ADM5, GBX2, RNF187, WDR75, LIPT1, ZFAND3, ZNF2, ZNF514, KAT2A, TUBG2, RNF8, ZXDA, APBB2, SFMBT1, PCDH11Y, PPIL1,
SIRT5, ACOT13, CMTR1, SFRP4, C8orf34, CTNNA3, ZSWIM2, PABPC5, LINC01549, COA5, MRPL30, MTCH1, MSH4, KIF13A, LOC401068, MGC45800, ERBB4, KANSL3, ZSCAN16, BPHL, TIMCC, SERTAD2, FAM220A, ZBTB8A, ZXDB,
BBS12, BRPF3, LOC645321, LINC02880, ALDH7A1, C4orf33, LINC00173, ZFP64, ZMYM4, TMEM94, LINC00052, EPHA5, IAPP, ARMC12, GPRASP1, DUSP19, GLRB, KRABD4, DNAJC28, NT5C3B, EIF4E3, VPS13A, ZC3H12B, SLIT2, ZMYM1,
PROCA1, TRIM37, GIP, GRIA2, SOX4, ZFAND5, MCUR1, PRICKLE1, DNAH14, MRS2, OSBPL10, FOXP1, SFR1, SEMA3D, CYP26A1, GPR27, TDRP, SLIT2-IT1, SLC25A29, GLO1, TMEM35A, NUP153, TCEAL4, TET1, STAMBP,
FAM8A1, JPT1, TRO, BOLA3-DT, CAP2, SMARCA1, TUBG1, SALL4, TMEM182, SEMA4C, MRPS5, LINC01618, NEXN-AS1, RAPGEF2, FTSJ3, HSPA1L, SCNN1D, MAPT-AS1, BCORL1, SBF2, CAND2, MED17, ZNF204P, MALSU1, SEC24B-AS1,
BTBD3, FOXK2, PDGFC, CROCCP3, PPP1R12A, PWP2, GRIPAP1, SRPK1, PHF3, TUBD1, GTF2I, TRAPPC3, SIRAL1, PLEKHG1, HEXIM1, RNF212, SALL3, SLC25A30, BTBD9, CSNK1D, CHST7, DPY30, ARMCX5, SLF1, PRPSAP1,
TBC1D32, SIRT3, ALDH1A1, TIA1, TCEAL9, ARMC7, MAP2, FAM234B, SKIDA1, TMCC1, SMG8, SYPL2, DLGAP1, LOC100507461, LOC51145, CASC15, DYNC2H1, FKBP1B, CROCCP2, TMEM44, STK38, ZNF76, TP53I3, RHPN1-AS1, FNBP1L,
GJA3, MAML2, RNLS, ZC3H15, TSPYL2, ICMT-DT, CST11, NME4, DDX42, GPC4, SNF8, CCDC121, GSG1, ADAM11, CIMAP3, RIPPLY3, AMZ2P1, ANKMY2, PHKA1, OCRL, ZKSCAN8, FGF2, RRP1B, DDX5, SLC25A33,
HEXIM2, LOC100506922, ARHGEF10, HDAC6, CHD5, SLC6A16, ARID5B, FAM171B, PDZD4, SPMIP2, ABI2, FBXO6, SSR4P1, FMNL2, KIF1B, MRPL35, CIAO1, HES4, LOC100131347, PUM1, SPRED2, AMY2B, TUBB3, ICA1L, TRIM11,
CDH7, LOC100505710, HEATR6, ASNSD1, MCM3AP, VPS25, CLUL1, NKIRAS2, PARD6G, E2F3, ATAT1, STRADA, UPF3B, RNF2, CTAG2, SOX21, SEMA3A, PCGF2, MSL1, LGSN, UQCC6, ZNF449, SNX12, RBM4, NDUFB1,
RGCC, LINC01816, PCGF3, USP44, DECR2, GLI1, FOXP1-IT1, PTRH2, NKAP, CPT1C, LOC401320, CCDC43, GPRASP3, RBM34, PIP4K2B, CLTC, MOV10, COA3, ZNF675, CDKL2, GDPD1, HEBP1, TRMT1L, TSACC, COL5A2,
HYAL2, DHX8, IDH1-AS1, DNAAF10, ZNF775, ZYG11B, C22orf23, FXR1, FBXO11, ATP6V1E2, RPL31, TSPAN12, PBDC1, GAB2, TPMT, MAPK14, HCCS, COQ8B, EIF5B, COL26A1, RARB, KDM1B, TRIM45, DTNBP1, LOC642852,
OSGEPL1, DEPTOR, RDM1, CDC27, TAF9B, CDC50B, AP2B1, NFE2L2, C1orf216, WDR33, RNASEH1, LOC648691, MED19, TBX1, UBE2D4, SMO, CCDC62, EXOC7, ELK1, PIP5K1A, BEX2, UTS2B, TM7SF2, ADM, IAH1,
RANBP9, PPP1R21, SAP130, RBM20, NAXE, CTPS2, PCDHB5, ANAPC13, SIX1, OLFM2, PHF13, RUFY3, SMC6, LINC00685, SOX2, ZNF738, ARF2P, LOC646903, CROCC, LAMB2, TOB2, AIRIM, MLST8, MIB1, ZNF781,
LAG3, IGBP1, CAMSAP2, TPRKB, ATP11C, SNRNP27, TDP2, NIT1, EXO5, ZNF786, MRNIP, HSPA2, RILPL1, LOC730098, CNTNAP1, USP9X, MRM1, POLG2, DDX52, PEX12, NOL11, TUT4, TMEM221, C6orf89, LOC100507501,
GCG, PFN2, FZD9, RND2, PTCH1, AMZ2, C17orf58, ZYG11A, SIX4, DNASE1L2, LOC401052, PEX39, FGD1, RBM24, KDM4A, RTKN, SNRNP200, LOC100507634, MGC16275, GSPT2, EPOP, INTS2, POLI, ELFN1, TECPR2,
KCNH5, FKBP10, PRPH2, EGFL6, C2orf42, KCTD7, RAB11FIP3, UNC50, SPATA46, AKIRIN1, BZW2, USP32, LOC100132735, HDAC9, C20orf96, ERCC4, MID1, SEMA4F, B3GAT3, HTR7P1, NR2F1, PRL, ZDHHC4, MIR1915HG, ZDHHC15,
SOCS7, CASKIN2, ZNF280A, LYSET, ZNF793, PCDHB2, TRPS1, RPL23, TAF11, WDR45B, FAM131A, TBC1D22B, RPL23AP32, TXNDC9, CCDC87, ENTREP1, PDZD11, ADAMTS20, ZBTB9, COL11A1, RRAGC, ANKRD33, KCNJ4, CCDC137, ZNF442,
ZSCAN21, SWAP70, MYCL, XPO5, CALCRL, PIK3R3, NME3, ZNF709, LOC728485, ZNF236, RSPH9, MRPL45, MAP6D1, CCNL2, UBTD2, KLHL27, GPR153, P3H4, RPS6KB1, KLHL12, LOC148696, IFT140, SPIN3, MMP11, PPCS,
CEP192, OGFOD3, TMTC3, RNFT1, METTL8, ZNF830, VASH1, PFN4, CCDC126, IL11RA, AA06, RP9P, METTL23, ENAH, MKS1, ERCC3, CCS, HCFC1R1, MTAP, PRMT9, H2AJ, CCHCR1, PCDHGA10, TAF6L, TMEM266,
MTCH2, ZNF570, TIMM8A, LINC00314, ZNF217, CADM1, AHSA2P, SLC16A1, FOXL2, PMS1, DFFA, ANKRD19P, GLIS2, GPLD1, LYRM4, KLHL15, LOC90784, DSCC1, HS1BP3, OFD1, CERS6, C2orf68, LOC100652972, NKAIN1, TRIM39,
GCFC2, PRP4K, RAB33B, TIGD7, BTF3L4, PCSK1N, SPRY1, RSPH14, MTCP1, CHIC1, UNK, LRIG2, MPLKIP, ZNF681, CPSF2, SLC25A5-AS1, PSMC3IP, FAM9C, LCOR, LOC100147773, AP4M1, SCLT1, TNNC1, GPC2, PTRHD1,
KANSL1-AS1, MRPS17, HOMER1, MFSD8, PCAT6

Low expression (174):
NCOA4, MTDH, STK17B, XRCC4, DMGDH, SPATA18, CHCHD5, LOC100507221, RAB2A, TMEM70, BPNT2, PPP3CA, CACNA2D3, CSTF2T, SMG7-AS1, CD47, ZNF302, SNHG11, PIP4P2, POU1F1, PKM, POLR2K, NHLH2, ARFGEF1, PABPC3,
MLEC, BHMT2, KIF13B, SNX19, SMARCA2, COPS5, ALDOA, PDLIM5, YWHAB, RACGAP1P1, SLC25A46, RANGRF, SRCAP, SPCS3, NKAPP1, LYPLA1, PPP3CA-DT, USP40, COX6C, ARMCX3, ANKRD10, ALPK1, TAGLN2, MPRIP, CAPN6,
IDI1, TRAC, CAMK2D, EBAG9, TM9SF2, TERF1, DPYSL2, UQCRB, TIGD2, ITGB7, TPP2, INPP5K, SARAF, TGS1, TIPARP, FBXL17, SAT2, TRAM1, CSNK1A1P1, RAP1GDS1, SIAE, FDFT1, PCTP, GYPE, TOP3A,
ST8SIA1, AKAIN1, BNIP3L, CCDC33, ARSI, CYP19A1, KRTAP1-1, SLC25A32, MRPS28, HSD17B2, NBN, EPC1, TBX15, MSH3, AZIN1, INTS6, SLCO4C1, ITGAE, RPN1, FGGY, COPG1, FBXO8, ASPH, IRX4, IFT46,
NDUFAF6, LOC100505570, PLEKHG4, ZNF706, LOC100270804, EMC2, PDIA3, STK24, FAM107B, PCMTD1, RIDA, LMO4, BBX, LMBRD1, YWHAZ, ATXN1, KCNK15, ABHD4, GJB1, WDR37, WWP1, ASAH1, RGS3, PXMP4, ATF6B,
BTG1, TAPBPL, FRMPD1, DNAJC3, CIMIP6, PCGF5, OR2M4, TLR1, COMMD7, ITPRID2, PPP6R1, FAM120A, TCEAL8, H4C1, TMEM132C, CCDC51, PIP4K2A, RIN1, ALKBH5, IGFALS, ATP6V1H, PSENEN, FOXO4, TXNIP, DIAPH3,
CSRP1, CSPP1, ANXA13, ZBTB20, CCL26, CDK6, SPON2, GPATCH2, ZBTB18, TUBA4A, TIFA, UFL1, HSPA5, TFDP1, FAM13A, SUN2, PFN1, GADD45A, PGM2, YWHAE, ELOC, PLSCR1, DHRS7B, MAST4

Set: NCIH522
